# PMC3151419__F6

Organism: Homo sapiens
Source: Harmonizome dataset PFOCR Pathway Figure Associations 2023
Set type: pathway

Regulation of the mTOR signaling pathway by insulin and growth factors (Pathway Figure Optical Character Recognition, )

Genes (11):
- DEPTOR (DEP domain containing MTOR interacting protein)
- IGF1 (insulin like growth factor 1)
- IRS1 (insulin receptor substrate 1)
- MLST8 (MTOR associated protein MLST8)
- MTOR (mechanistic target of rapamycin kinase)
- PDK1 (pyruvate dehydrogenase kinase 1)
- PTEN (phosphatase and tensin homolog)
- RHEB (Ras homolog, mTORC1 binding)
- RICTOR (RPTOR independent companion of MTOR complex 2)
- TSC1 (TSC complex subunit 1)
- TSC2 (TSC complex subunit 2)

Study: PMC3151419
Link: https://pfocr.wikipathways.org/figures/PMC3151419__F6.html
